INCA-6
Homo sapiens, Probes & Drugs

Targets (17):
- ALDH1A1 (aldehyde dehydrogenase 1 family member A1): biochemical pActivity 6.15
- ALOX12 (arachidonate 12-lipoxygenase, 12S type): biochemical pActivity 4.95
- ALOX15 (arachidonate 15-lipoxygenase): biochemical pActivity 6.1
- CYP3A4 (cytochrome P450 family 3 subfamily A member 4): biochemical pActivity 4.4
- FBXO3 (F-box protein 3): biochemical pActivity 4.9
- FFP: biochemical pActivity 5.5
- HPGD (15-hydroxyprostaglandin dehydrogenase): biochemical pActivity 5.95
- HSD17B10 (hydroxysteroid 17-beta dehydrogenase 10): biochemical pActivity 6.5
- KDM4E (lysine demethylase 4E): biochemical pActivity 4.85
- KMT2A (lysine methyltransferase 2A): biochemical pActivity 5.0
- LEF: biochemical pActivity 4.5
- MAPT (microtubule associated protein tau): biochemical pActivity 4.5
- MEN1 (menin 1): biochemical pActivity 5.0
- PKM (pyruvate kinase M1/2): biochemical pActivity 4.75
- REP: biochemical pActivity 6.62
- RORC (RAR related orphan receptor C): biochemical pActivity 4.9
- TP53 (tumor protein p53): biochemical pActivity 4.65
